# 2-hydroxyacyl-CoA lyase activity

Organism: Rattus norvegicus
Source: Gene Ontology annotations
Aspect: molecular function
Evidence codes: EXP inferred from experiment; IEA electronic annotation; ISO sequence orthology; ISS sequence or structural similarity

Catalysis of the reaction: a 2-hydroxy fatty acyl-CoA = a fatty aldehyde + formyl-CoA. The reaction acts on 2-hydroxy-3-methyl-branched fatty acyl-CoA and 2-hydroxy-long-chain fatty acyl-CoA.

Genes annotated directly (1):
- Hacl1 (2-hydroxyacyl-CoA lyase 1): enables, EXP PMID:10468558; IEA; ISS; ISO

Identifier: GO:0106359
Parent terms: is a aldehyde-lyase activity
Child terms with annotated genes: 2-hydroxyphytanoyl-CoA lyase activity (1)
